Organism: Homo sapiens
Source: Enrichr library Epigenomics Roadmap HM ChIP-seq
Set type: genes marked by a histone modification in a cell type, from ChIP-seq
Resource: http://www.roadmapepigenomics.org/

Genes (933):
RORC, DRG1, ATAD5, ATF4, MAST4, MBLAC2, MIR19B1, SSTR1, ISCA2, PISD, HRK, ARC, DNER, MAB21L2, PSEN1, ZNF670, SYNDIG1L, PDZK1IP1, ICAM4, PTPRA, NPR1, GPR75, PAG1, IL11RA, MRGPRG,
BAIAP2L2, RINL, CHRNA7, TUBB2B, SNHG9, PRKACA, SSR2, SEC14L5, CHD1, KLHDC7A, PKD2L1, KCTD6, CD38, ZFR2, GSG1L, TMEM145, KRT9, ZBED6, TMEM200C, SLC6A5, SSB, NDUFB9, SERTAD3, TAS2R50, NR2E1,
MSH4, VIPR2, F10, GPR12, CACNA2D3, LRIG2, PITHD1, ZNF609, ABL1, XKR8, ANP32CP, LEFTY1, MYH7, DUOXA2, KCNA5, VAMP2, RNMT, OGDH, ASB3, TFAP2C, EPHA4, GFRA3, RAB40B, SOWAHA, RAET1L,
KIAA1755, GHSR, NUP210L, GABRB3, MVD, CYP26B1, MIR17, SGPP2, RAB37, ARHGAP30, SUGT1, JARID2, CRYM, ITGB4, BAG1, ASMT, LMF1, NEIL2, DCUN1D1, STK38, CEACAM7, FAM47E, ZNF583, ACP5, ABAT,
GSTM4, ATP2B2, MCM9, CRLF1, ZFC3H1, PHF5A, RAB3D, MSH3, PCDH17, GPX1, COPG2, DDN, CNTNAP2, THOP1, MRM1, LRRTM2, NPPA, MDGA2, SRGAP1, SOD2, OTP, SUFU, SST, DCAF6, MT2A,
ZNF593, TAS2R46, CDX1, MIR92A1, NCAM1, RAB24, MCM7, OCA2, PCDHAC2, RSPO1, SMOC1, THAP2, SOCS1, GRID1, GFRA1, HCRTR1, FAM184B, BCL3, CLEC4G, RNF167, VSIG2, SCN4A, GPR101, PSG8, SNORA64,
GRP, GPR88, FERD3L, ZSCAN10, PSG1, RAET1E, THOC1, SBSN, GJC2, IQCC, DMRT1, KIF7, AQP11, CNGA3, DLD, ITPRIPL2, CCDC157, MEIS1, PCDH8, FABP1, KLK15, CTSH, BANF1, LGR5, ADRB2,
EPS15L1, ENDOU, PPP1R3G, HMGN2, HARBI1, P4HA3, GPR75-ASB3, KCNK4, AMPD3, CHMP2A, TFAP2B, NTN1, PGR, RILP, ANXA3, GSX2, IL17RA, AP2M1, VPS4B, PLK1, SHANK3, ZNHIT2, MPHOSPH8, MIRLET7F1, PPP1R13B,
SAXO4, DLX1, HELT, ID1, CEACAM1, VCPIP1, THAP3, PPARA, GRIA2, SLC7A14, GRIK5, MGAT2, ZFP90, GBX2, NEK10, LEPROTL1, B3GALT2, SIGLEC1, BZW2, VGF, TRIM67, PRKAR1B, MYO9A, PCSK1, DQX1,
OC90, ALKBH1, HMX2, STOX2, MIR1291, POM121L2, MIR20A, POLR3G, RTF1, EXOSC7, KIF19, SLC15A1, WDR86, DDAH1, CDX2, ST6GALNAC2, CRTAM, HIP1, SNRNP25, ARF5, TSPAN11, DLGAP1, WNT9B, KCTD2, APBA2,
ADIG, MAGI3, BCL2, INVS, SCGB1C1, MGLL, PSTPIP2, TMEM150A, CALCA, PRMT8, PSG6, FRG1, OSBPL6, ATP6V0A2, XKR7, DIABLO, ORMDL2, IRGQ, CIC, SDCBP2, ACSL1, SLC45A2, XKR4, MAN2C1, ADPRHL1,
L1CAM, LAMB1, CORO1A, EDEM1, GYS1, ATXN1, ACOT11, GREB1L, LARP4B, VPS4A, GAD1, PIGZ, NEUROD1, FOXD2, FGR, NR4A3, HAPLN3, FRAT1, PMEPA1, PCCA, SYNC, NKX2-6, KLF4, PLXNC1, LAG3,
MTRF1L, UBR3, CORIN, TAS2R31, GCM2, SNRNP40, CCDC51, NCBP2, GPR135, ORC6, SCARB2, USP21, TFAP2D, MRPS23, SCYL2, EIF1AD, TMEM278, TAS2R19, KCNJ14, ZNF267, KLF2, PBXIP1, RPA1, AHR, BET1L,
MALL, MIR1231, MIR7-2, RPRD1B, DUOXA1, HS6ST3, UCP1, VRK1, NKX6-1, CERKL, TACR1, AHNAK2, FOXQ1, INPP5E, MFSD2B, MECOM, CCKBR, MIR338, PIGM, MIR675, TMEM204, TP53INP2, GPR151, ZNF697, CLCF1,
DPYSL4, RPS2, PRMT7, FLYWCH2, TNNT3, TAS2R33, MIR7-3, ZC3H10, ADA, SF3B5, SIM2, GIGYF1, NIPBL, MYSM1, TAS2R30, ZNF136, DNAI2, RAB40C, SLC35F5, FSTL3, FNDC1, KCNN4, MIR140, PRKD1, MAP4K4,
FBN1, ALDOA, CDC50A, CLDN4, PPM1L, PGBD5, HHEX, CRLF2, PRRX1, NAV2, SLC40A1, EFR3B, FRMPD1, GRB2, RPP30, GATA6, COMTD1, DNAJB14, CHRM4, DRD1, RAB3IP, FGD3, ETV5, FGFR1OP2, ABCC3,
SLIT2, IL3, KCTD13, MAFB, STK32B, SLC25A25, BIK, ZNF622, CCL24, ZMAT5, C1QL1, GPR21, COL6A2, CHML, GPT, PPP3CB, ADCY4, SARNP, BDNF, CALY, AGAP1, LRRC37A2, ISG15, MNX1, AMIGO3,
SH3GL3, ZNF263, PLCB1, TAS2R45, FOXP2, SYNPR, INA, MCEE, EHMT1, GGT5, ZNF836, KCTD1, KIAA1549, MIR22, MYF5, PEX5, ZNF841, ANKRD2, SETX, TYW2, TNFSF8, SCLY, CHRFAM7A, ZBTB43, BAALC,
FEZF1, RBM24, CHD5, CTNND2, CHTOP, FHDC1, ANKRD34C, EYA4, SIRT3, AP4M1, MAP3K9, DUSP1, TBX4, NRCAM, SGMS2, ARL6IP1, PSMB10, ZCCHC17, CARTPT, KDM6B, ZDHHC3, CDKN2C, CEACAM5, TAS2R20, ITGB1BP1,
RSBN1L, GALNT9, CEACAM6, WLS, MIR7-1, ABHD16B, SLC27A2, GABBR2, EFHD1, DHFR, MIR449C, ALDH1A2, NPC2, PRPH, TPM4, MAP7D2, LOXL3, FSD1, MBD5, RUVBL2, MOB4, IL13, ZNF408, TBX3, TTC22,
ATF5, TTC9B, TBR1, SEC11C, PTPRT, CPNE4, SLFN13, HMX1, ASCL1, MIR3064, SRSF12, PSG9, UBA52, SLC7A2, EFNA2, PTEN, TSHZ1, SLC6A4, PRSS48, CD24, MIRLET7A1, CTDSP1, RXRG, PRPF38A, NEUROG2,
SIGIRR, HAPLN4, DTNB, KCNMA1, GLOD4, ATG13, CCDC85B, RYR2, MERTK, KCNF1, TMED2, ADHFE1, RASGRF2, SPAG4, DPM2, FOXE1, CDC20B, CNOT4, KLK4, SMCHD1, KIN, DUOX2, ZMAT4, SHH, LRP4,
DRD5, SLC29A4, EPB41L5, EGFR, FNDC4, GALNTL6, CPLX1, FIGLA, ESX1, GFM2, SIX2, ATP9A, CDC27, ESPNL, HSPB7, HNRNPA1L2, FAT2, FBXL22, G6PD, PPP2R2D, MIR9-3, GPR157, PHLDB1, FEZF2, MIR152,
SLC35H1, NKD1, FAM43A, GPR17, RAB40A, ARMC5, BCL2L11, HNRNPA1, KCNE1, PSMD3, SEC63, SIX3, NPTX1, SLC6A20, FBXL7, SNORD32A, GJD3, SCGB1C2, HES1, TSSK3, TINAGL1, TMEM53, RAMP3, DNAJB7, YRDC,
PNMA2, ADRA2C, NPBWR1, UBE2C, ERP44, PCDH7, GLDN, SPACA4, DLK1, MAP6, GPR20, C1QL3, TTLL11, ZNF124, COXFA4L2, CPLX2, DUSP2, WNT2, ADCY8, SLFN11, SCUBE2, SNORD61, CALML4, SCNN1B, MIR124-2,
PAX1, POU3F2, CLDN23, SIGLECL1, LHX9, ATPAF2, SEMA6D, A4GALT, INS, CRYBA2, LEF1, GFER, ZNF471, GPR161, CEBPB, ZC3HAV1L, C1QL4, DRAP1, NRARP, PRR22, TMEFF2, LIN7C, KCNIP2, LRRC24, SLC25A11,
BRAF, ASGR2, TAS2R43, RNF40, HOXB5, WIPF3, SLC25A44, ZFHX4, TNFRSF18, TAS2R36, RAB33B, LIF, FLVCR1, COL2A1, SLC6A2, HYAL3, POLD1, ATP6V1C2, JAG2, LMX1A, PPM1N, TMEM120A, FBLL1, TAS2R3, MAPT,
GLI2, EVX2, BHLHE22, TAL1, ABO, ZNF639, SYNJ2, ARHGAP1, DNASE1L2, CD300A, MLF1, FAM47E-STBD1, CCNA1, USP42, MXRA8, VDR, CYC1, TLCD1, UBXN10, MLLT3, ITGA8, RB1CC1, SNORA62, TMEM54, TP53INP1,
ARHGEF38, ANKRD39, PDE8B, LRP2, PSMD13, ATP2B4, ANKRD13C, SPTBN4, RAET1G, HTRA1, ALOXE3, SOBP, CACNG2, AGFG2, SIGLEC24P, SIX6, PPARG, GCH1, NGF, PRELID1, ZFAND1, MIR19A, LRFN3, NCBP2L, MIF,
SPON1, SLC30A3, PDGFRA, ZNF865, MRPL28, NELL1, LCN8, PPP3CA, GRM7, ID3, ORC1, RHBDL3, DPYSL2, FAM78B, IL10RB, MIR328, DUSP28, ABCC5, SF3B2, CRH, USP3, TRIM38, RP1L1, CCT2, SPEF1,
MIMS1, RSPO3, HOXC12, THBD, EOMES, COPZ2, MAP1S, RAB40AL, SP7, NAIF1, HTR5A, SLC35A5, KIF20B, CLCNKA, MT1X, PHF10, RSPO2, TYMS, EEF1B2, MOCS3, EXOC7, EPHB6, GPR6, PIK3AP1, DHFR2,
PSG3, NRG2, ACY3, ARL1, RPS13, TTI2, CLN6, SOX2, HIVEP3, PSG4, RUVBL1, SNORD82, MATN4, AP4S1, CHRNA10, PATE1, NPHS1, MDGA1, NPR3, LRRC38, PDZRN4, CALML5, SEBOX, SCN8A, TRIM66,
DLEC1, KCND3, R3HDML, MIR590, G0S2, BLVRB, DPY19L3, CAMK2B, ANP32A, SLC6A19, ID2, ZBTB7C, EPHA5, GPS2, KCNJ3, ASCC1, KRT8, HTR1B, CD300C, BSX, PLRG1, GGA3, PSG7, EI24, PARVB,
GIMAP6, HSD17B1, BDKRB2, DUSP26, SNX27, MEOX2, CACNG7, ROBO3, CLSTN2, LRRC37B, NCAPD2, XTBD1, MIR18A, HOXA7, SAMD10, DBX1, UBE4B, ACAN, ELMOD1, VPS39, TMEM59, FRAS1, GPIHBP1, LNP1, FOXRED2,
ELOF1, UCN2, CEBPZ, CLCNKB, NPM2, POLR3K, OPN1SW, CDKN1B, TRHDE, CIB4, HEY2, FGF8, RBPJL, RAPSN, OGDHL, SS18, CLEC2L, DLL1, RTN1, CLIP4, NDUFS1, OLIG1, PRICKLE1, ZZZ3, LRRC8C,
DPM1, ELOVL2, VMP1, MIR10A, ATG3, LRRC56, NOS1, SLC6A3, UCN, DDAH2, HNRNPA1L3, KCNN2, SOAT1, CNTF, SOAT2, RFX4, GPR158, EN1, MAPRE2, GZF1, GLIS3, LRRC37A, B4GALNT3, SHQ1, VPREB1,
SENP2, ARFIP1, DUSP9, NIN, MGA, GRK1, AGER, ANKMY2, FGF5, THEM5, PSMC3IP, WIZ, TUBB6, KSR1, NSA2, TOP2B, PHOX2B, RBL2, IQCK, XRN2, FGD4, TTBK1, PXDN, DBP, NRG3,
LRRC37A3, EXOC8, PLEKHN1, TLX3, HIGD1A, SCO2, ACO2, ADRB1

Set: H4K20me1 H1
